GO term: neutrophil chemotaxis
Species: Xenopus laevis
Database: Gene Ontology annotations
Description: The directed movement of a neutrophil cell, the most numerous polymorphonuclear leukocyte found in the blood, in response to an external stimulus, usually an infection or wounding.
Identifier: GO:0030593
Parent terms: is a granulocyte chemotaxis; is a neutrophil migration
Aspect: biological process
Evidence codes: IEA electronic annotation

Genes annotated directly (1):
- pikfyve.L (phosphoinositide kinase, FYVE finger containing L homeolog): acts upstream of or within, IEA
